# BCL11A (BCL11 transcription factor A)

Organism: Homo sapiens
Source: ChEA3 tissue library, ovary
Content: genes co-expressed with the factor in samples of this tissue

Co-expressed genes (300):
RP11-598D12.4, GAPDHP54, PCDHGB3, OR7E136P, RP11-12A20.7, KCNQ3, KIF17, MYOT, ABCF2P1, TCTN2, RP5-877J2.1, CH507-154B10.3, KCTD17, CHST1, TPRX2, AC027612.4, IGHV3-65, CELSR2, SIT1, CLIC1P1, ROBO3, RP11-599B13.6, CEND1, RXFP3, RP11-304C12.4,
RP11-1029M24.4, CH17-333M13.1, ZNF618, OR5AW1P, CACNG1, SMIM10L2A, RBBP4P4, EIF4EP4, RP5-1099D15.1, UQCC4, RP11-145O15.2, IGHV3-62, WASHC1, RP11-680E19.2, VWF, CTD-2302E22.5, CYCSP43, FXYD6, RP11-692E14.1, JAG2, RPS15AP34, RP11-48O20.5, ADRA2C, ZSCAN1, PPP1R8P1,
NOTCH1, RP11-374M1.10, OR7E7P, SNX18P13, RPTOR, PPP1R16B, IL4I1, NUTM2G, ITPKB, LAT, TPO, XKR6, RP4-620E11.4, GAL3ST4, RP11-4M23.7, RBM38, VEGFB, RAB36, MGAT3, ZNF362, GMEB2, PTCHD1, RUNDC3B, LIMS3, EHMT1,
CBLN4, ST14, NNAT, GRAP, LRRTM4, AC007899.3, SLC45A4, KNOP1P4, CELSR1, EFEMP2, ANKRD65, FUT3, CEP89, RP11-75A9.1, ZNF876P, D2HGDH, ZFHX2, ARVCF, NPHP4, AC245100.1, NXNL2, AL034550.1, HSD11B2, NOTCH3, ETDB,
MGRN1, SPTBN2, RP11-1212A22.1, H4C9, QTRT1, RFX3, MFSD6L, LRPAP1, AC019181.3, IL3RA, EEF2K, CARD9, FGD3, TBCD, MRNIP, TSC2, CLDN3, H2AC18, TRIM17, POLR2MP1, GAS6, EEIG1, ACKR5, RP11-119F19.4, PGGHG,
WDR74, EPS8L1, ESCO1, PTPRS, ELN, MEIS1, TECPR1, PRKD2, HCFC1, SPACA6, RAB3IL1, CD7, ANKRD60, RAB1C, TBL2, RAB43P1, RP11-550A18.1, TEKT4P2, PML, NYNRIN, IRF2BPL, NOTCH4, OBSCN, CSKMT, VANGL2,
GOLGA2P7, ZNF503, PARP10, CCDC88C, PLXNB1, C1QTNF5, VWA1, RP11-744O11.2, GAS1, ELMO3, CLIP3, UNC5B, DGLUCY, IGHA2, SLC27A1, AC005539.2, ARID1A, USE1, DDI1, SAMD14, IRAK1BP1, UBA7, DGKZ, MTCL2, SCN4A,
MINDY4, RASL10A, SRGAP3, SETD1B, PRICKLE3, TBC1D10C, DNAAF5, AC141586.5, PALD1, ANKRD13D, PFKL, NUP62, MAP4K1, H2BC15, TSPAN9, TTBK1, TANGO2, WDR91, LRRTM1, MMP9, IGHA1, PCSK7, KCNT1, MBD5, ZMIZ1,
ZSCAN25, ZIC1, PIH1D2, FZD10, CIAO3, WFS1, AGAP1, NCOR2, ZNF710, ZBTB46, ZNF395, SPOCK3, CTD-2192J16.24, ECEL1P3, AHDC1, H2BP1, C2orf80, FOXH1, ATP9A, MIB2, NOD2, PLXNB2, MSLNL, LFNG, SOX17,
CSNK1G2P1, IFITM4P, HACL2, CDC5L, CTDSP1, CYP2D7, ADAM8, RP11-20I23.1, ADAMTS7, MEX3A, RASGRP2, RARA, AC007192.4, TTYH3, WFDC2, EHD3, ARHGAP19-SLIT1, HMGN1P10, RRP9, PRIMA1, CICP14, AC127070.1, INTS1, NPM1P23, VWA2,
KLHL26, PSD4, CREBBP, LLGL1, VASN, ZBTB45P1, YBX1P3, GAK, NR4A3, HERC2, CACNA1B, FGD2, LRFN3, CECR7, RFX1, PKD1P1, PREX1, CRB3, RP11-108O10.8, ZSWIM4, FTH1P26, KIAA1217, PACS2, TMPRSS13, CIITA,
PAX4, MAML2, TRRAP, ALK, SBF1P1, ANKMY1, FUT7, DNASE1, TYSND1, RIPOR3, CRB2, RILPL1, ADAMTS10, ACTL10, FOXK1, PGAP3, ZNF565, IFT140, ACTR1B, TTLL10, ZNF316, ASPNAT, IGHV1-67, TMCO4, SH3RF3
